Gene list: Toxoplasmosis
Species: Homo sapiens
Database: Harmonizome dataset HuGE Navigator Gene-Phenotype Associations
Description: A coccidiosis that has_material_basis_in protozoan Toxoplasma gondii. The parasite effects most genera of warm-blooded animals, including humans, but the primary host is the felid (cat) family. Animals are infected by eating infected meat, by ingestion of feces of a cat that has itself recently been infected, or transmission_by mother to fetus. The symptoms include bilateral, nontender cervical or axillary lymphadenopathy, fever, malaise, myalgia, hepatosplenomegaly, anemia and leukopenia. (Human Disease Ontology, DOID_9965)
Set type: phenotype
Association: gene-phenotype associations by automated GWAS curation
Measurement: genetic association by text-mining

Genes (4):
- CD14 (CD14 molecule)
- IFNG (interferon gamma)
- IRAK4 (interleukin 1 receptor associated kinase 4)
- TLR4 (toll like receptor 4)
